Organism: Gallus gallus
Source: Gene Ontology annotations
Aspect: molecular function
Evidence codes: IBA biological aspect of ancestor; IEA electronic annotation

Genes annotated directly (4):
- A0A8V0XYB6: enables, IEA
- PTPA: enables, IBA; IEA
- SLC39A10 (solute carrier family 39 member 10): enables, IEA
- VCAN (versican): enables, IEA

GO term: protein tyrosine phosphatase activator activity
Binds to and increases the activity of a phosphotyrosine phosphatase, an enzyme which catalyzes of the removal of a phosphate group from a tyrosyl phenolic group of a protein.
Identifier: GO:0008160
Parent terms: is a protein phosphatase activator activity
